Organism: Rattus norvegicus
Source: Gene Ontology annotations
Aspect: molecular function
Evidence codes: IEA electronic annotation; ISO sequence orthology

Genes annotated directly (1):
- Thumpd3 (THUMP domain 3 tRNA guanosine methyltransferase): enables, IEA; ISO

GO term: tRNA (guanine(7)-N2)-methyltransferase activity
Catalysis of the reaction: guanosine(7) in tRNA + S-adenosyl-L-methionine = H+ + N(2)-methylguanosine(7) in tRNA + S-adenosyl-L-homocysteine.
Identifier: GO:0160118
Parent terms: is a N-methyltransferase activity; is a tRNA (guanine) methyltransferase activity
